Organism: Aspergillus nidulans FGSC A4
Source: Gene Ontology annotations
Aspect: molecular function
Evidence codes: IBA biological aspect of ancestor; IEA electronic annotation

Genes annotated directly (3):
- ANIA_02427 (annexin): enables, IBA
- anxc4 (annexin ANXC4): enables, IBA
- ANIA_01606 (annexin): enables, IBA

Genes annotated directly: enables, IEA (4):
adaB, ANIA_04406, npc2, ANIA_01093

GO term: phosphatidylserine binding
Binding to phosphatidylserine, a class of glycophospholipids in which a phosphatidyl group is esterified to the hydroxyl group of L-serine.
Identifier: GO:0001786
Parent terms: is a phospholipid binding; is a anion binding; is a modified amino acid binding
